Organism: Macaca mulatta
Source: Gene Ontology annotations
Aspect: cellular component
Evidence codes: IBA biological aspect of ancestor; IEA electronic annotation

Genes annotated directly (8):
- LLGL1 (LLGL scribble cell polarity complex component 1): is active in, IBA | located in, IEA
- PPP1R9B (protein phosphatase 1 regulatory subunit 9B): is active in, IBA | located in, IEA
- SHROOM2 (shroom family member 2): is active in, IBA | colocalizes with, IEA
- SHROOM4 (shroom family member 4): is active in, IBA | colocalizes with, IEA
- SPTAN1 (spectrin alpha, non-erythrocytic 1): located in, IEA | is active in, IBA
- SPTB (spectrin beta, erythrocytic): is active in, IBA | located in, IEA
- SPTBN1 (spectrin beta, non-erythrocytic 1): located in, IEA | is active in, IBA
- SPTBN2 (spectrin beta, non-erythrocytic 2): located in, IEA | is active in, IBA

Genes annotated directly: is active in, IBA (22):
SAMD14, HCLS1, HIP1R, ACTN1, COTL1, ACTN4, ACTN3, SPTA1, HIP1, DBN1, ACTN2, WDR1, MLPH, UBE2D4, SHROOM1, SHROOM3, CTTN, LLGL2, CAPZB, PPP1R9A, MYRIP, SPTBN5

Genes annotated directly: located in, IEA (14):
MYADM, DSTN, CORO1A, MED28, LANCL2, RDX, SLC2A1, MTSS2, CAP1, PJVK, MYO1A, DLC1, PLEKHH2, NF2

Genes annotated directly: colocalizes with, IEA (8):
- CDH1 (cadherin 1)
- CDC45 (cell division cycle 45)
- GSN (gelsolin)
- MISP (mitotic spindle positioning)
- AKAP13 (A-kinase anchoring protein 13)
- CDH2 (cadherin 2)
- RAPGEF3 (Rap guanine nucleotide exchange factor 3)
- FLOT1 (flotillin 1)

Further genes annotated to more specific terms (16):
CIB2 PRKCB KRT19 SNX9 ACTR2 VCL WASL MAEA ANLN MYH9 FCHSD1 PLS1 KNCN SPTBN4 RTKN TMC2

GO term: cortical actin cytoskeleton
The portion of the actin cytoskeleton, comprising filamentous actin and associated proteins, that lies just beneath the plasma membrane.
Identifier: GO:0030864
Parent terms: is a cortical cytoskeleton; part of actin cytoskeleton
Child terms with annotated genes: actomyosin contractile ring (4); spectrin (6); actin cap (3); cuticular plate (8); terminal web (4)
